microRNA set: Stam
Species: Mus musculus
Database: miEAA, NPInter mature

microRNAs (5):
mmu-miR-369-3p mmu-miR-410-3p mmu-miR-466l-3p mmu-miR-470-3p mmu-miR-709
